Organism: Saccharomyces cerevisiae
Source: YeastEnrichr library GO Cellular Component 2018
Set type: genes annotated to a Gene Ontology cellular component

Genes (16):
AMA1, APC1, APC11, APC2, APC4, APC5, APC9, CDC16, CDC20, CDC23, CDC26, CDC27, CDH1, DOC1, MND2, SWM1

Set: anaphase-promoting complex (GO:0005680)
